# SARS-CoV perturbation; 217 Up Genes from GEN3VA; Human Vero E6 cells; Accession: GSE30589 Platform: GPL570 Entry 7

Organism: Homo sapiens
Source: Enrichr library COVID-19 Related Gene Sets 2021
Set type: gene sets from coronavirus studies: infection signatures, host interactors and screen hits
Resource: https://maayanlab.cloud/covid19/

Genes (193):
ABL2, ADAMTS14, ADM, ANKRD9, ARRDC2, ASAP2, ATXN1L, B3GNT8, BAG3, BBC3, BHLHE40, BLCAP, BLOC1S4, BTBD6, BTG2, CCL20, CEBPD, CIMAP1B, CLSTN3, CREBRF, CSRNP1, CTDP1, CTF1, CXCL10, CXCL8,
CYP11B2, DDX17, DEDD2, DEXI, DKKL1, DLG4, DNAAF3, DNAJA1, DNAJB1, DNAJB5, DUSP1, DUSP5, DUSP6, EFNA1, EFNA3, EGR1, EGR3, EMD, ENTREP2, ERRFI1, F10, F2RL1, FAM117A, FAP, FILIP1L,
FLRT3, FOLR1, FOS, FOSL2, FOXC2, FOXO1, FOXO4, GABARAPL1, GJA8, GPR162, GPR61, GSPT2, GTF2IRD1, HACL1, HMGCR, HMGCS1, HMX1, HOXA5, HSD17B14, HSPA1A, HSPH1, ID2, IER3, IFT46, IL17C,
IL34, IP6K3, IRF2BPL, ITPKC, ITPRIP, JUNB, JUND, KDM3B, KLF10, KRTAP4-6, LARP1, LASP1, LHB, LIF, LINGO1, LRRC17, LTB4R2, MALT1, MAML1, MAP2K3, MAP3K1, MAP3K14, MARK4, MC1R, MCU,
MEIG1, MFHAS1, MICU1, MLXIPL, MSMO1, MUC3B, MUL1, MVD, MXD1, MYLIP, NAB1, NCOA4, NEU1, NEURL3, NFKBIA, NFKBIZ, NHSL3, NOA1, NOTUM, NPPA, PAN3, PCSK1N, PDE4B, PIM3, PLSCR3,
PRAM1, PRKAG3, PRR12, PRRT2, PRRX2, PTX3, RAB40AL, RASA1, RASAL3, RASSF10, REL, RIPK3, RNF151, RNF20, RPL38, RRAGC, RSPO3, SERPINH1, SERTAD1, SET, SFSWAP, SGMS2, SH2B3, SHROOM4, SIK1,
SKAP1, SLC44A2, SMAD7, SMARCD1, SNAI2, SNAPC2, SNIP1, SNX15, SOWAHC, SOX15, SPRED3, SPRY2, SQLE, SRD5A2, SSC4D, STAC3, TAF7, TGFB1I1, TIPARP, TMEM115, TNFAIP3, TRIM16, TXNIP, VASN, VASP,
YTHDF2, ZBTB2, ZBTB22, ZBTB34, ZC3H12A, ZCCHC24, ZFAND2A, ZFP36, ZFPM1, ZNF211, ZNF212, ZNF217, ZNF263, ZNF267, ZNF35, ZNF646, ZNF671, ZSWIM6

Study: GSE30589
